PMC5989923-NIHMS74439-supplement-Supplementary tables.xlsx-ST12-Unnamed 5 KLF6
Homo sapiens, Enrichr library Rummagene transcription factors

Study: PMC5989923
Set type: gene sets mined from supplementary tables of open-access papers
Resource: https://rummagene.com/

Genes (19):
- ALOX15 (arachidonate 15-lipoxygenase)
- TNFAIP3 (TNF alpha induced protein 3)
- IL13 (interleukin 13)
- OTULINL (OTU deubiquitinase with linear linkage specificity like)
- PLCL1 (phospholipase C like 1 (inactive))
- IL6R (interleukin 6 receptor)
- SENP7 (SUMO specific peptidase 7)
- TNFRSF14 (TNF receptor superfamily member 14)
- DYNAP (dynactin associated protein)
- PRRC2A (proline rich coiled-coil 2A)
- ZPBP2 (zona pellucida binding protein 2)
- IL7R (interleukin 7 receptor)
- SBNO1 (strawberry notch homolog 1)
- GSAP (gamma-secretase activating protein)
- SH2B3 (SH2B adaptor protein 3)
- SLC15A2 (solute carrier family 15 member 2)
- TLR1 (toll like receptor 1)
- INPP5D (inositol polyphosphate-5-phosphatase D)
- GPANK1 (G-patch domain and ankyrin repeats 1)
